Organism: Homo sapiens
Source: Gene Ontology annotations
Aspect: biological process
Evidence codes: IDA direct assay; IEA electronic annotation; ISS sequence or structural similarity

Genes annotated directly (2):
- HOXA1 (homeobox A1): involved in, IDA PMID:16155570
- OPN4 (opsin 4): involved in, ISS; IEA

GO term: optokinetic behavior
The behavior of an organism pertaining to movement of the eyes and of objects in the visual field, as in nystagmus.
Identifier: GO:0007634
Synonyms: optokinetic behaviour
Parent terms: is a visual behavior
